Organism: Homo sapiens
Source: Probes & Drugs

Targets (7):
- IMPA1 (inositol monophosphatase 1): biochemical pActivity 4.55
- MEN1 (menin 1): biochemical pActivity 5.55
- HSD17B10 (hydroxysteroid 17-beta dehydrogenase 10): biochemical pActivity 5.5
- ALDH1A1 (aldehyde dehydrogenase 1 family member A1): biochemical pActivity 5.05
- KMT2A (lysine methyltransferase 2A): biochemical pActivity 5.55
- KDM4E (lysine demethylase 4E): biochemical pActivity 4.4
- TSHR (thyroid stimulating hormone receptor): biochemical pActivity 4.4

Compound: PD226416
